Gene list: PMC3119055__F5
Species: Homo sapiens
Database: Harmonizome dataset PFOCR Pathway Figure Associations 2023
Description: Gene Expression Profiling of Preovulatory Follicle in the Buffalo Cow: Effects of Increased IGF-I Concentration on Periovulatory Events (Pathway Figure Optical Character Recognition, )
Study: PMC3119055
Link: https://pfocr.wikipathways.org/figures/PMC3119055__F5.html
Set type: pathway

Genes (13):
CCN2, CYP19A1, DBI, DCN, DPP4, FOXO1, IGF2R, LTF, MTOR, PAPPA, PLAT, PLAU, PLG
